# Signaling By FGFR1 In Disease R-HSA-5655302

Organism: Homo sapiens
Source: Enrichr library Reactome 2022
Set type: genes taking part in a curated pathway
Resource: https://reactome.org/download-data

Genes (36):
- BAG4 (BAG cochaperone 4)
- CEP43 (centrosomal protein 43)
- CNTRL (centriolin)
- CPSF6 (cleavage and polyadenylation specific factor 6)
- CUX1 (cut like homeobox 1)
- ERLIN2 (ER lipid raft associated 2)
- FGF1 (fibroblast growth factor 1)
- FGF13 (fibroblast growth factor 13)
- FGF17 (fibroblast growth factor 17)
- FGF20 (fibroblast growth factor 20)
- FGF23 (fibroblast growth factor 23)
- FGF4 (fibroblast growth factor 4)
- FGF5 (fibroblast growth factor 5)
- FGF6 (fibroblast growth factor 6)
- FGF8 (fibroblast growth factor 8)
- FGF9 (fibroblast growth factor 9)
- FGFR1 (fibroblast growth factor receptor 1)
- FGFR1OP2 (FGFR1 oncogene partner 2)
- FRS2 (fibroblast growth factor receptor substrate 2)
- GAB2 (GRB2 associated binding protein 2)
- GRB2 (growth factor receptor bound protein 2)
- HRAS (HRas proto-oncogene, GTPase)
- LRRFIP1 (LRR binding FLII interacting protein 1)
- MYO18A (myosin XVIIIA)
- NRAS (NRAS proto-oncogene, GTPase)
- PIGU (phosphatidylinositol glycan anchor biosynthesis class U)
- PIK3CA (phosphatidylinositol-4,5-bisphosphate 3-kinase catalytic subunit alpha)
- PIK3R1 (phosphoinositide-3-kinase regulatory subunit 1)
- PLCG1 (phospholipase C gamma 1)
- SOS1 (SOS Ras/Rac guanine nucleotide exchange factor 1)
- STAT1 (signal transducer and activator of transcription 1)
- STAT3 (signal transducer and activator of transcription 3)
- STAT5A (signal transducer and activator of transcription 5A)
- STAT5B (signal transducer and activator of transcription 5B)
- TRIM24 (tripartite motif containing 24)
- ZMYM2 (zinc finger MYM-type containing 2)
